heterochromatin formation
Candida dubliniensis CD36, Gene Ontology annotations

An epigenetic gene silencing mechanism in which chromatin is compacted into heterochromatin, resulting in a chromatin conformation refractory to transcription. This process starts with heterochromatin nucleation, its spreading, and ends with heterochromatin boundary formation.

Identifier: GO:0031507
Synonyms: chromatin silencing; chromatin-mediated silencing; establishment of heterochromatin architecture; heterochromatin assembly
Parent terms: is a cellular component assembly; is a negative regulation of gene expression, epigenetic; is a heterochromatin organization
Child terms with annotated genes: regulatory ncRNA-mediated heterochromatin formation (5); heterochromatin boundary formation (7); facultative heterochromatin formation (3); constitutive heterochromatin formation (6)
Aspect: biological process
Evidence codes: IEA electronic annotation

Genes annotated directly (3):
- RPD31 (histone deacetylase): acts upstream of or within, IEA
- HST1 (histone deacetylase): acts upstream of or within, IEA
- HDA1 (histone deacetylase): acts upstream of or within, IEA

Further genes annotated to more specific terms (18):
BDF1, CD36_01460, CD36_05420, CD36_07690, CD36_22760, CD36_82450, CD36_82750, CDC68, HHT2, HHT21, HSP90, HST2, HST3, POB3, POL2, RRP6, SIN3, YDJ1
